# isopentenyl diphosphate biosynthetic process

Organism: Arabidopsis thaliana
Source: Gene Ontology annotations
Aspect: biological process
Evidence codes: IBA biological aspect of ancestor; IMP mutant phenotype

The chemical reactions and pathways resulting in the formation of isopentenyl diphosphate, an isomer of dimethylallyl diphosphate and the key precursor of all isoprenoids.

Genes annotated directly (2):
- IPP1 (isopentenyl diphosphate isomerase 1): acts upstream of or within, IMP PMID:18319397 | involved in, IBA
- IPP2 (isopentenyl pyrophosphate:dimethylallyl pyrophosphate isomerase 2): involved in, IBA

Further genes annotated to more specific terms (16):
AT1G31910, AT3G54250, CDPMEK, CLA1, DXPS1, DXPS3, DXR, HDR, HDS, HMG1, HMGS, ISPD, ISPF, LOI1, MK, MVD1

Identifier: GO:0009240
Synonyms: IPP biosynthesis; IPP biosynthetic process; isopentenyl diphosphate anabolism; isopentenyl diphosphate biosynthesis; isopentenyl diphosphate formation; isopentenyl diphosphate synthesis
Parent terms: is a phospholipid biosynthetic process; is a isopentenyl diphosphate metabolic process; part of isoprenoid biosynthetic process
Child terms with annotated genes: isopentenyl diphosphate biosynthetic process, mevalonate pathway (7); isopentenyl diphosphate biosynthetic process, methylerythritol phosphate pathway (10)
